Gene set: neil3
Organism: Homo sapiens
Source: Harmonizome dataset GeneRIF Biological Term Annotations
Set type: biological term
Association: gene-biological term associations from literature-supported statements describing functions of genes
Measurement: association by literature curation
nei endonuclease VIII-like 3 (E. coli). NEIL3 belongs to a class of DNA glycosylases homologous to the bacterial Fpg/Nei family. These glycosylases initiate the first step in base excision repair by cleaving bases damaged by reactive oxygen species and introducing a DNA strand break via the associated lyase reaction (Bandaru et al., 2002 [PubMed 12509226]).[supplied by OMIM, Mar 2008] (NCBI Entrez Gene Database, 55247)

Genes (6):
- EGFR (epidermal growth factor receptor)
- ALOX5 (arachidonate 5-lipoxygenase)
- NEIL1 (nei like DNA glycosylase 1)
- MUTYH (mutY DNA glycosylase)
- FLT3 (fms related receptor tyrosine kinase 3)
- NEIL3 (nei like DNA glycosylase 3)
